Organism: Homo sapiens
Source: Enrichr library Rummagene signatures
Set type: gene sets mined from supplementary tables of open-access papers
Resource: https://rummagene.com/

Labelled up (146):
SYT9, GPR158, POU3F2, SYT16, MMP1, MMP3, TENM4, AMPH, FBXL7, GABBR2, FOXA1, ESM1, IL6R, SIDT1, PCSK5, RASEF, SYPL2, INSYN2B, KCNJ18, TRIML2, TFAP2C, IL1B, DUSP1, PHACTR1, LMO2,
APBB1IP, SLC19A3, IGSF1, PLCB1, SH2D2A, ADAM23, TTPA, IGSF9B, CHST9, EMB, PDGFD, RAPGEF5, TIE1, LGALS9, ENPP2, PDE1C, FGF13, MUC15, CASP1, SOBP, SNCAIP, ROBO2, MYO7B, TENM1, PHGDH,
ANO2, FKBP10, NLRP10, GYPC, AHRR, NCKAP1L, ELMOD1, DGKG, RNF150, PCDHB2, PAPPA, NRG2, CNTN1, BMP2, NPL, PIEZO2, KBTBD8, NKX1-2, FZD8, DTNA, CHRM3, HAS2, RERG, SEL1L3, AIF1L,
AR, PRRX1, PPM1E, PLCXD2, WDR72, ANO3, KIF6, TENM2, SRGN, LCT, RTN1, LAMA1, PADI4, KRT17, WNT5A, BCL2A1, P3H3, ROBO1, FBLN5, IL13RA2, MPP4, SERPINB2, ADM, CD28, KISS1,
PARM1, OVCH2, CNTN5, FLT1, PIK3CG, DOK6, LGALS9C, KCNJ12, CNN1, IGSF3, MYO1D, GPR37, IQGAP2, ADD2, PTK7, LGALS9B, MSX2, PLXDC2, NALF1, HOXB5, ZG16B, KCNQ3, TMEM40, MSI2, MUC5B,
IL7, SETBP1, LCTL, SPOCK1, DOCK10, SAMD5, GALNT14, CYP24A1, NELL2, IGFN1, GPR85, GALNT16, ZNF804A, HOXB6, TLE2, PTPRN2, SPARC, SMOC1, ENG, OR10A6, EAF2

Gene set: PMC8769308-pone.0260584.s007.docx-0-A Common Up-Regulated Genes Between Brain And Lung Metastasis
Study: PMC8769308
